microRNA set: GO0042129 regulation of t cell proliferation
Species: Homo sapiens
Database: miEAA, miRWalk GO mature

microRNAs (12):
hsa-miR-1226-3p, hsa-miR-124-3p, hsa-miR-155-5p, hsa-miR-200a-3p, hsa-miR-214-3p, hsa-miR-221-3p, hsa-miR-30a-5p, hsa-miR-331-3p, hsa-miR-335-5p, hsa-miR-34a-5p, hsa-miR-532-3p, hsa-miR-744-5p
